D-glucose:proton symporter activity
Macaca mulatta, Gene Ontology annotations

Enables the transfer of a solute or solutes from one side of a membrane to the other according to the reaction: D-glucose + H+ = D-glucose + H+. Symporter activity enables the active transport of a solute across a membrane by a mechanism whereby two or more species are transported together in the same direction in a tightly coupled process not directly linked to a form of energy other than chemiosmotic energy.

Identifier: GO:0005356
Synonyms: glucose:proton symporter activity; hydrogen:glucose symporter activity
Parent terms: is a hexose:proton symporter activity; is a D-glucose transmembrane transporter activity
Aspect: molecular function
Evidence codes: IEA electronic annotation

Genes annotated directly (2):
- SLC45A1 (solute carrier family 45 member 1): enables, IEA
- SLC45A2 (solute carrier family 45 member 2): enables, IEA
